# GOBP_LYMPH_VESSEL_DEVELOPMENT

Organism: Homo sapiens
Source: MSigDB 2026.2.Hs, GO biological process

lymph vessel development

Members (22):
- ACVR2B (activin A receptor type 2B)
- ACVRL1 (activin A receptor like type 1)
- BMPR2 (bone morphogenetic protein receptor type 2)
- CCBE1 (collagen and calcium binding EGF domains 1)
- FLT4 (fms related receptor tyrosine kinase 4)
- FOXC1 (forkhead box C1)
- FOXC2 (forkhead box C2)
- LGALS8 (galectin 8)
- MIR9-1 (microRNA 9-1)
- NPR2 (natriuretic peptide receptor 2)
- NR2F2 (nuclear receptor subfamily 2 group F member 2)
- PDPN (podoplanin)
- PROX1 (prospero homeobox 1)
- PROX2 (prospero homeobox 2)
- PTPN14 (protein tyrosine phosphatase non-receptor type 14)
- SOX18 (SRY-box transcription factor 18)
- SVEP1 (sushi, von Willebrand factor type A, EGF and pentraxin domain containing 1)
- SYK (spleen associated tyrosine kinase)
- TBX1 (T-box transcription factor 1)
- TIE1 (tyrosine kinase with immunoglobulin like and EGF like domains 1)
- VASH1 (vasohibin 1)
- VEGFA (vascular endothelial growth factor A)

Exact source: GO:0001945
